microRNA set: GO0021702 cerebellar purkinje cell differentiation
Species: Homo sapiens
Database: miEAA, miRWalk GO mature

microRNAs (11):
hsa-let-7b-5p, hsa-miR-106b-5p, hsa-miR-122-5p, hsa-miR-1226-3p, hsa-miR-148b-3p, hsa-miR-32-5p, hsa-miR-320a-3p, hsa-miR-335-5p, hsa-miR-375-3p, hsa-miR-9-5p, hsa-miR-92a-3p
